Organism: Schizosaccharomyces pombe
Source: Gene Ontology annotations
Aspect: biological process
Evidence codes: IEA electronic annotation

Genes annotated directly (3):
- gdt2 (GDT1-like protein): involved in, IEA
- pmr1: involved in, IEA
- vcx1: involved in, IEA

Further genes annotated to more specific terms (13):
- yam8
- gdt1 (GDT1-like protein)
- rsn1 (Ca(2+) transporter Rsn1)
- msy1 (MS ion channel protein 1)
- meu29 (protein meu29)
- pkd2
- trp1322 (TRP-like ion channel protein)
- msy2 (MS ion channel protein 2)
- SPOM_SPAC24H6.13 (Ca(2+) transporter)
- pmc1
- sst1
- bxi1 (BAX inhibitor family protein Bxi1)
- cch1

GO term: calcium ion transport
The directed movement of calcium (Ca) ions into, out of or within a cell, or between cells, by means of some agent such as a transporter or pore.
Identifier: GO:0006816
Synonyms: calcium transport
Parent terms: is a metal ion transport
Child terms with annotated genes: Golgi calcium ion transport (2); calcium ion import (5); calcium ion transmembrane transport (16); calcium ion import into cytosol (5)
